Organism: Macaca mulatta
Source: Gene Ontology annotations
Aspect: molecular function
Evidence codes: IEA electronic annotation

Genes annotated directly (1):
- FAHD1: enables, IEA

GO term: fumarylpyruvate hydrolase activity
Catalysis of the reaction: fumarylpyruvate + H2O = fumarate + pyruvate + H+.
Identifier: GO:0034545
Parent terms: is a hydrolase activity, acting on carbon-carbon bonds, in ketonic substances
